Organism: Homo sapiens
Source: Probes & Drugs

Targets (9):
- PARP1 (poly(ADP-ribose) polymerase 1): biochemical pActivity 8.27
- PARP10 (poly(ADP-ribose) polymerase family member 10): biochemical pActivity 5.96
- PARP2 (poly(ADP-ribose) polymerase 2): biochemical pActivity 8.64
- PARP3 (poly(ADP-ribose) polymerase family member 3): biochemical pActivity 7.29
- PARP8 (poly(ADP-ribose) polymerase family member 8): biochemical pActivity 5.53
- POLQ (DNA polymerase theta): biochemical pActivity 7.34; cellular pActivity 7.06
- TIPARP (TCDD inducible poly(ADP-ribose) polymerase): biochemical pActivity 6.71
- TNKS (tankyrase): biochemical pActivity 6.69
- TNKS2 (tankyrase 2): biochemical pActivity 6.81

Compound: Polθ/PARP-IN-1
